Organism: Canis lupus familiaris
Source: Gene Ontology annotations
Aspect: biological process
Evidence codes: IEA electronic annotation

Genes annotated directly (1):
- SIX3 (SIX homeobox 3): involved in, IEA

GO term: lens fiber cell apoptotic process
Any apoptotic process in a lens fiber cell. Lens fiber cells are elongated, tightly packed cells that make up the bulk of the mature lens in a camera-type eye.
Identifier: GO:1990086
Parent terms: is a epithelial cell apoptotic process
